Transcription factor: TUT4 (terminal uridylyl transferase 4)
Species: Homo sapiens
Database: TransmiR v3, ChIP-seq

Level 1: binding at a predicted promoter (12):
hsa-mir-7161, hsa-mir-4793, hsa-mir-626, hsa-mir-486-1, hsa-mir-7-3, hsa-mir-153-1, hsa-mir-5704, hsa-mir-1302-10, hsa-mir-12136, hsa-mir-422a, hsa-mir-4503, hsa-mir-6859-2

Level 2: binding at a promoter supported by high-throughput data (6):
hsa-mir-1253, hsa-mir-1288, hsa-mir-4485, hsa-mir-4727, hsa-mir-6516, hsa-mir-6859-3
